Organism: Homo sapiens
Source: Harmonizome dataset DISEASES Text-mining Gene-Disease Association Evidence Scores
Set type: disease
Association: gene-disease associations from automated text-mining of biomedical literature
Measurement: association by text-mining

Genes (70):
- SLITRK1 (SLIT and NTRK like family member 1)
- DLGAP3 (DLG associated protein 3)
- DRD2 (dopamine receptor D2)
- DRD4 (dopamine receptor D4)
- CGA (glycoprotein hormones, alpha polypeptide)
- HOXB8 (homeobox B8)
- EHD2 (EH domain containing 2)
- DRD1 (dopamine receptor D1)
- SLC6A4 (solute carrier family 6 member 4)
- DRD3 (dopamine receptor D3)
- HTR1B (5-hydroxytryptamine receptor 1B)
- ALDH18A1 (aldehyde dehydrogenase 18 family member A1)
- MAOA (monoamine oxidase A)
- SLC6A3 (solute carrier family 6 member 3)
- CLNK (cytokine dependent hematopoietic cell linker)
- ABCB6 (ATP binding cassette subfamily B member 6 (LAN blood group))
- FZD10 (frizzled class receptor 10)
- IFI44L (interferon induced protein 44 like)
- PPP4C (protein phosphatase 4 catalytic subunit)
- GOLPH3 (golgi phosphoprotein 3)
- MT1X (metallothionein 1X)
- FAIM2 (Fas apoptotic inhibitory molecule 2)
- HTR1A (5-hydroxytryptamine receptor 1A)
- GRIN1 (glutamate ionotropic receptor NMDA type subunit 1)
- VPS13A (vacuolar protein sorting 13 homolog A)
- ADRA2C (adrenoceptor alpha 2C)
- COMT (catechol-O-methyltransferase)
- LRG1 (leucine rich alpha-2-glycoprotein 1)
- ANKK1 (ankyrin repeat and kinase domain containing 1)
- GAMT (guanidinoacetate N-methyltransferase)
- MAOB (monoamine oxidase B)
- DRD5 (dopamine receptor D5)
- CHRNA7 (cholinergic receptor nicotinic alpha 7 subunit)
- PPT1 (palmitoyl-protein thioesterase 1)
- PTK7 (protein tyrosine kinase 7 (inactive))
- SNRPD1 (small nuclear ribonucleoprotein D1 polypeptide)
- LPP (LIM domain containing preferred translocation partner in lipoma)
- HTR2A (5-hydroxytryptamine receptor 2A)
- SH3BP5 (SH3 domain binding protein 5)
- VLDLR (very low density lipoprotein receptor)
- OXTR (oxytocin receptor)
- MBNL1 (muscleblind like splicing regulator 1)
- BDNF (brain derived neurotrophic factor)
- CHRFAM7A (CHRNA7 (exons 5-10) and FAM7A (exons A-E) fusion)
- PPIG (peptidylprolyl isomerase G)
- MTM1 (myotubularin 1)
- NPY (neuropeptide Y)
- SDF4 (stromal cell derived factor 4)
- ADRB1 (adrenoceptor beta 1)
- GATA4 (GATA binding protein 4)
- TPH1 (tryptophan hydroxylase 1)
- GAL (galanin and GMAP prepropeptide)
- CYP2C19 (cytochrome P450 family 2 subfamily C member 19)
- CYP1A2 (cytochrome P450 family 1 subfamily A member 2)
- PSEN1 (presenilin 1)
- TYMP (thymidine phosphorylase)
- MAPT (microtubule associated protein tau)
- DBH (dopamine beta-hydroxylase)
- NAGS (N-acetylglutamate synthase)
- ADAMTS2 (ADAM metallopeptidase with thrombospondin type 1 motif 2)
- CAMP (cathelicidin antimicrobial peptide)
- FLNA (filamin A)
- CBS (cystathionine beta-synthase)
- IDH1 (isocitrate dehydrogenase (NADP(+)) 1)
- PPY (pancreatic polypeptide)
- GGT2P (gamma-glutamyltransferase 2, pseudogene)
- IRX2-DT (IRX2 divergent transcript)
- SST (somatostatin)
- MS4A2 (membrane spanning 4-domains A2)
- AMH (anti-Mullerian hormone)

Gene list: impulse control disorder
A disease of mental health that involves a failure to resist an impulsive act or behaviour that may be harmful to self or others. (Human Disease Ontology, DOID_10937)
